MYO18A (Homo sapiens): relations recorded in curated interaction databases

MYO18A interacts with ABI2 (DIP) [PMID 24357318]; ABLIM1 (IntAct/BioGRID) [PMID 26496610]; ACTA1 (BioGRID) [PMID 26496610]; ACTB (IntAct/BioGRID) [PMID 26496610]; ACTC1 (IntAct) [PMID 26496610]; ACTG1 (IntAct/BioGRID) [PMID 26496610]; ACTN4 (IntAct/BioGRID) [PMID 26496610]; ACTR2 (IntAct/BioGRID) [PMID 26496610]; ACTR3 (IntAct/BioGRID) [PMID 26496610]; AFAP1 (IntAct/BioGRID) [PMID 26496610]; AHCY (IntAct) [PMID 28877994]; ANLN (IntAct/BioGRID) [PMID 26496610, 31586073]; ANXA2 (IntAct/BioGRID) [PMID 26496610]; AP2A1 (IntAct/BioGRID) [PMID 26496610]; AP2M1 (IntAct/BioGRID) [PMID 26496610]; APP (IntAct) [PMID 21368882]; AR (BioGRID) [PMID 32814769]; ARAF (IntAct/BioGRID) [PMID 20936779]; ARHGAP11A (IntAct/BioGRID) [PMID 26496610]; ARHGAP21 (IntAct/BioGRID) [PMID 26496610]; ARHGEF17 (IntAct/BioGRID) [PMID 26496610]; ARMC10 (BioGRID) [PMID 33961781]; ARPC1B (IntAct/BioGRID) [PMID 26496610]; ARPC3 (IntAct/BioGRID) [PMID 26496610]; ARPC4 (IntAct/BioGRID) [PMID 26496610].
MYO18A interacts with ARPC5L (IntAct/BioGRID) [PMID 26496610]; ATP2A2 (DIP) [PMID 24357318]; ATXN1 (IntAct/BioGRID) [PMID 16713569, 32814053]; BAP1 (BioGRID) [PMID 35446349]; BASP1 (IntAct/BioGRID) [PMID 26496610]; BCAR1 (IntAct) [PMID 28007913]; BCAR3 (BioGRID) [PMID 33961781]; BMI1 (IntAct) [PMID 34316702]; BMP2K (IntAct/BioGRID) [PMID 26496610]; BRK1 (DIP) [PMID 24357318]; BTF3 (BioGRID) [PMID 33644029]; CALCOCO2 (BioGRID) [PMID 30309841]; CALD1 (BioGRID) [PMID 35271311]; CALM1 (BioGRID) [PMID 26496610, 35271311]; CALM2 (IntAct/BioGRID) [PMID 26496610, 35271311]; CALM3 (BioGRID) [PMID 26496610, 35271311]; CAPZA1 (IntAct/BioGRID) [PMID 26496610]; CAPZA2 (IntAct/BioGRID) [PMID 26496610]; CAPZB (IntAct/BioGRID) [PMID 26496610]; CDC42 (BioGRID) [PMID 31871319]; CDC42BPA (IntAct) [PMID 18854160]; CDC42BPB (IntAct/BioGRID) [PMID 18854160, 26496610]; CDIPT (DIP) [PMID 24357318]; CDK2 (IntAct/BioGRID) [PMID 26496610]; CDK9 (BioGRID) [PMID 26209609].
MYO18A interacts with CDKL4 (IntAct/BioGRID) [PMID 26186194, 28514442, 33961781]; CEP162 (IntAct/BioGRID) [PMID 26496610]; CEP63 (IntAct) [PMID 35709258]; CFL1 (IntAct/BioGRID) [PMID 26496610]; CFL2 (IntAct/BioGRID) [PMID 26496610]; CFTR (IntAct/BioGRID) [PMID 26618866, 29924966, 36012204]; CGN (IntAct/BioGRID) [PMID 26496610]; CGREF1 (BioGRID) [PMID 33961781]; CHMP4C (BioGRID) [PMID 31586073]; CIT (BioGRID) [PMID 31586073]; CLEC4D (BioGRID) [PMID 34709727]; CLEC4E (BioGRID) [PMID 34709727]; CLINT1 (IntAct/BioGRID) [PMID 26496610]; CLTA (IntAct/BioGRID) [PMID 26496610]; CLTB (IntAct/BioGRID) [PMID 26496610]; CLTC (IntAct/BioGRID) [PMID 26496610]; COBL (IntAct/BioGRID) [PMID 26496610]; CORO1B (IntAct/BioGRID) [PMID 26496610]; CORO1C (IntAct/BioGRID) [PMID 26496610]; CORO2A (IntAct/BioGRID) [PMID 26496610]; COX7C (BioGRID) [PMID 33961781]; CRACD (IntAct/BioGRID) [PMID 26496610]; CSF3 (BioGRID) [PMID 33961781]; CSNK1A1 (IntAct/BioGRID) [PMID 26496610]; CTBP1 (IntAct) [PMID 31041561].
MYO18A interacts with CTSB (BioGRID) [PMID 34709727]; CTSS (BioGRID) [PMID 34709727]; CTTN (IntAct/BioGRID) [PMID 26496610, 28877994]; CUL3 (BioGRID) [PMID 35563538]; CUL4B (IntAct/BioGRID) [PMID 21145461]; CYBRD1 (IntAct/BioGRID) [PMID 26496610]; CYFIP1 (DIP) [PMID 24357318]; DAB2 (IntAct/BioGRID) [PMID 26496610]; DAPK3 (IntAct/BioGRID) [PMID 26496610]; DBN1 (IntAct/BioGRID) [PMID 26496610]; DCTN2 (IntAct/BioGRID) [PMID 26496610]; DDHD1 (BioGRID) [PMID 33961781]; DDRGK1 (IntAct/BioGRID) [PMID 26186194, 28514442, 32807901, 33961781]; DDX46 (BioGRID) [PMID 26344197]; DDX51 (IntAct/BioGRID) [PMID 26496610]; DENND2B (IntAct/BioGRID) [PMID 26496610]; DLST (IntAct/BioGRID) [PMID 29128334]; DNAJB2 (BioGRID) [PMID 33961781]; DNAJC5 (BioGRID) [PMID 33957083]; DPP4 (BioGRID) [PMID 34709727]; DSG2 (IntAct/BioGRID) [PMID 26496610]; DST (DIP/BioGRID) [PMID 24357318, 26496610]; DSTN (IntAct/BioGRID) [PMID 26496610]; ECT2 (BioGRID) [PMID 31586073]; EFHD2 (IntAct/BioGRID) [PMID 26496610].
MYO18A interacts with ENO1 (BioGRID) [PMID 22658674]; ESR1 (IntAct/BioGRID) [PMID 34591612]; ESR2 (BioGRID) [PMID 29509190]; FAM9C (BioGRID) [PMID 33961781]; FBXO46 (IntAct/BioGRID) [PMID 26496610]; FBXW7 (BioGRID) [PMID 33658012]; FGD5 (BioGRID) [PMID 33762435]; FIG4 (BioGRID) [PMID 26186194]; FLII (IntAct/BioGRID) [PMID 26496610]; FLNA (IntAct/BioGRID) [PMID 26496610]; FLNB (IntAct/BioGRID) [PMID 26496610]; FMNL3 (BioGRID) [PMID 33961781]; FOS (IntAct/BioGRID) [PMID 35140242]; FYN (IntAct/BioGRID) [PMID 26496610]; GAN (BioGRID) [PMID 26460568]; GLDC (BioGRID) [PMID 34244482]; GOLPH3 (IntAct) [PMID 19837035, 24485452]; GRB2 (IntAct/BioGRID) [PMID 12577067, 20936779]; GSN (IntAct/BioGRID) [PMID 26496610]; GTF2F1 (BioGRID) [PMID 35831314]; HBZ (IntAct/BioGRID) [PMID 28514442]; HDAC6 (BioGRID) [PMID 35676659]; HDAC7 (IntAct/BioGRID) [PMID 32296183]; HMGB2 (IntAct/BioGRID) [PMID 26496610]; HSPA8 (BioGRID) [PMID 32687490].
MYO18A interacts with IFNG (BioGRID) [PMID 33961781]; INF2 (IntAct/BioGRID) [PMID 26496610]; INS (BioGRID) [PMID 32457219]; INTS4P2 (BioGRID) [PMID 33961781]; IQGAP1 (IntAct/BioGRID) [PMID 26496610]; ISG15 (BioGRID) [PMID 33024031]; ITPRID2 (IntAct/BioGRID) [PMID 26496610]; JAK3 (BioGRID) [PMID 10733938]; KCTD10 (IntAct/BioGRID) [PMID 26496610]; KIF14 (BioGRID) [PMID 31586073]; KIF20A (BioGRID) [PMID 31586073]; KIF2C (BioGRID) [PMID 33961781]; KRAS (BioGRID) [PMID 34079125]; KRT18 (DIP) [PMID 24357318]; KRT19 (DIP) [PMID 24357318]; KRT8 (DIP) [PMID 24357318]; L1TD1 (IntAct) [PMID 25702638]; LACTB (IntAct/BioGRID) [PMID 30021884]; LAMP1 (BioGRID) [PMID 34079125]; LCP1 (DIP) [PMID 24357318]; LIMA1 (IntAct/DIP/BioGRID) [PMID 24357318, 26496610]; LIMCH1 (IntAct/BioGRID) [PMID 26496610]; LIMS1 (IntAct/BioGRID) [PMID 26186194, 28514442, 33961781]; LINC01554 (BioGRID) [PMID 30809309]; LMO7 (IntAct/BioGRID) [PMID 26496610].
MYO18A interacts with LOXL2 (BioGRID) [PMID 31409639]; LRFN4 (BioGRID) [PMID 26186194]; LRRC31 (BioGRID) [PMID 33005030]; LRRFIP2 (IntAct/BioGRID) [PMID 26496610]; LUZP1 (IntAct/BioGRID) [PMID 26496610]; LZTS2 (IntAct/BioGRID) [PMID 26496610]; MAPK8IP1 (BioGRID) [PMID 33961781]; MAPT (IntAct) [PMID 35063084]; MARK4 (IntAct/BioGRID) [PMID 14676191]; MICAL3 (IntAct/BioGRID) [PMID 26496610]; MISP (IntAct/BioGRID) [PMID 26496610]; MOV10 (BioGRID) [PMID 22658674]; MPRIP (IntAct/BioGRID) [PMID 26496610]; MYC (IntAct/BioGRID) [PMID 21150319, 35013218]; MYH9 (IntAct/BioGRID) [PMID 26496610]; MYL12A (IntAct/BioGRID) [PMID 26496610, 35271311]; MYL12B (BioGRID) [PMID 33961781, 35271311]; MYL3 (IntAct/BioGRID) [PMID 28514442, 33961781]; MYL4 (BioGRID) [PMID 33961781]; MYL6 (IntAct/BioGRID) [PMID 26496610, 28514442, 33961781, 35271311]; MYL6B (IntAct/BioGRID) [PMID 26496610]; MYO19 (IntAct/BioGRID) [PMID 26496610]; MYO1B (IntAct/BioGRID) [PMID 26496610]; MYO1C (IntAct/BioGRID) [PMID 26496610]; MYO1E (IntAct/BioGRID) [PMID 26496610].
MYO18A interacts with MYO5A (IntAct/BioGRID) [PMID 26496610]; MYO5B (IntAct/BioGRID) [PMID 26496610]; MYO5C (IntAct/BioGRID) [PMID 26496610]; MYO6 (IntAct/BioGRID) [PMID 26496610]; NAPA (IntAct) [PMID 28877994]; NAPG (IntAct) [PMID 28877994]; NCKAP1 (DIP) [PMID 24357318]; NEXN (IntAct/BioGRID) [PMID 26496610]; NHSL1 (DIP) [PMID 24357318]; NOCT (IntAct/BioGRID) [PMID 26496610]; NOX4 (IntAct/BioGRID) [PMID 28514442]; NUPR1 (BioGRID) [PMID 32780723]; NXF1 (BioGRID) [PMID 22658674]; OPTC (BioGRID) [PMID 33961781]; PALM2AKAP2 (IntAct/BioGRID) [PMID 26496610]; PAN2 (BioGRID) [PMID 23398456]; PATL1 (IntAct/BioGRID) [PMID 28514442, 33961781]; PHGDH (IntAct) [PMID 28877994]; PHLDB2 (IntAct/BioGRID) [PMID 26496610]; PICALM (IntAct/BioGRID) [PMID 26496610]; PIK3C2A (IntAct/DIP/BioGRID) [PMID 24357318, 26496610]; PIK3CA (IntAct) [PMID 34591642]; PLAC9 (BioGRID) [PMID 33961781]; PLEC (IntAct/BioGRID) [PMID 26496610]; PLEKHA4 (BioGRID) [PMID 31091453].
MYO18A interacts with PLEKHA7 (IntAct) [PMID 28877994]; PLEKHG3 (IntAct/BioGRID) [PMID 26496610]; PLK2 (IntAct/BioGRID) [PMID 26496610]; POC5 (IntAct) [PMID 35709258]; PPP1CA (IntAct/BioGRID) [PMID 26496610]; PPP1CB (IntAct/BioGRID) [PMID 26496610]; PPP1R12A (IntAct/BioGRID) [PMID 26496610]; PPP1R12B (IntAct/BioGRID) [PMID 26496610]; PPP1R18 (IntAct/BioGRID) [PMID 26496610]; PRC1 (BioGRID) [PMID 31586073]; PRKCSH (BioGRID) [PMID 33961781]; PTEN (BioGRID) [PMID 37839992]; PUF60 (BioGRID) [PMID 26344197]; PYCR2 (IntAct/BioGRID) [PMID 26186194, 28514442, 33961781]; RAB2A (BioGRID) [PMID 34079125]; RAC1 (BioGRID) [PMID 31871319]; RAC2 (BioGRID) [PMID 31871319]; RAC3 (BioGRID) [PMID 31871319]; RAI14 (IntAct/BioGRID) [PMID 26496610]; RANGAP1 (IntAct/BioGRID) [PMID 26496610]; RCN1 (IntAct/BioGRID) [PMID 26186194, 28514442]; RHOA (BioGRID) [PMID 31871319]; RHOB (BioGRID) [PMID 31871319]; RHOD (BioGRID) [PMID 31871319]; RHOH (BioGRID) [PMID 31871319].
MYO18A interacts with RHOQ (BioGRID) [PMID 31871319]; RHOU (BioGRID) [PMID 31871319]; RHOV (BioGRID) [PMID 31871319]; RIPK3 (IntAct) [PMID 14743216]; RND3 (BioGRID) [PMID 31871319]; RNF144A (BioGRID) [PMID 29212245]; RNF38 (BioGRID) [PMID 35568845]; RNPS1 (IntAct) [PMID 17353931]; RPL15 (IntAct/BioGRID) [PMID 28514442]; RPN1 (IntAct) [PMID 28877994]; RPRD1B (IntAct) [PMID 28877994]; RPS14 (BioGRID) [PMID 33961781]; RPS19 (BioGRID) [PMID 35831314]; RPSA (IntAct) [PMID 28877994]; RRBP1 (IntAct) [PMID 28877994]; RSPRY1 (IntAct) [PMID 28877994]; SAFB (IntAct) [PMID 28877994]; SDC4 (IntAct) [PMID 28877994]; SEC13 (IntAct) [PMID 28877994]; SEC16A (IntAct/BioGRID) [PMID 26496610]; SEC23A (IntAct) [PMID 28877994]; SEC23B (IntAct) [PMID 28877994]; SEC24C (IntAct) [PMID 28877994]; SECISBP2 (BioGRID) [PMID 33961781]; SEH1L (IntAct) [PMID 28877994].
MYO18A interacts with SEMA7A (IntAct) [PMID 28877994]; SEPHS1 (IntAct) [PMID 28877994]; SEPTIN1 (IntAct/BioGRID) [PMID 26186194, 28514442, 33961781]; SEPTIN2 (IntAct) [PMID 28877994]; SEPTIN7 (IntAct) [PMID 28877994]; SERPINH1 (IntAct) [PMID 28877994]; SET (IntAct) [PMID 28877994]; SETD1A (IntAct) [PMID 28877994]; SF1 (IntAct) [PMID 28877994]; SFPQ (IntAct) [PMID 28877994]; SGF29 (IntAct) [PMID 28877994]; SGTA (IntAct) [PMID 28877994]; SH3GL1 (IntAct) [PMID 28877994]; SH3KBP1 (IntAct) [PMID 28877994]; SHKBP1 (IntAct) [PMID 28877994]; SHMT2 (BioGRID) [PMID 22658674]; SIPA1L3 (IntAct/BioGRID) [PMID 26496610, 28877994]; SLBP (IntAct) [PMID 28877994]; SLC30A6 (IntAct/BioGRID) [PMID 26186194, 28514442, 33961781]; SMAD2 (IntAct) [PMID 20195357]; SMAD4 (BioGRID) [PMID 22534828]; SMARCA4 (BioGRID) [PMID 26344197]; SMN1 (IntAct) [PMID 28877994]; SMN2 (IntAct) [PMID 28877994]; SMTN (IntAct) [PMID 28877994].
MYO18A interacts with SNRNP70 (IntAct) [PMID 28877994]; SNW1 (IntAct) [PMID 28877994]; SNX9 (IntAct) [PMID 28877994]; SORBS1 (IntAct) [PMID 28877994]; SORBS2 (IntAct/BioGRID) [PMID 26496610, 28877994]; SP6 (BioGRID) [PMID 26186194]; SPC25 (IntAct/BioGRID) [PMID 26186194, 28514442]; SPECC1 (IntAct/BioGRID) [PMID 26496610]; SPECC1L (IntAct/BioGRID) [PMID 26496610]; SPINT1 (IntAct) [PMID 28877994]; SPTAN1 (IntAct/BioGRID) [PMID 26496610, 28877994]; SPTBN1 (IntAct/BioGRID) [PMID 26496610, 28877994]; SPTBN2 (IntAct/BioGRID) [PMID 26496610]; SQSTM1 (IntAct) [PMID 28877994]; SRC (IntAct) [PMID 28877994]; SRRM2 (IntAct) [PMID 28877994]; SRRT (IntAct) [PMID 28877994]; SRSF5 (BioGRID) [PMID 33961781]; SSH2 (IntAct/BioGRID) [PMID 26496610]; SSR1 (IntAct) [PMID 28877994]; STAU1 (BioGRID) [PMID 36232890]; STOML2 (IntAct) [PMID 28877994]; STON2 (IntAct/BioGRID) [PMID 26496610, 28877994]; STRADB (BioGRID) [PMID 33961781]; STXBP1 (IntAct) [PMID 31413325].
MYO18A interacts with SURF6 (BioGRID) [PMID 33961781]; SVIL (IntAct/BioGRID) [PMID 26496610]; SYNPO (IntAct/BioGRID) [PMID 26496610]; TECR (BioGRID) [PMID 33961781]; TES (IntAct/BioGRID) [PMID 26496610]; TFAP2A (BioGRID) [PMID 33961781]; TFRC (BioGRID) [PMID 34709727]; TIMM50 (DIP) [PMID 24357318]; TJP2 (IntAct/BioGRID) [PMID 26496610]; TMEM185A (BioGRID) [PMID 33961781]; TMOD1 (IntAct/BioGRID) [PMID 26496610]; TMOD3 (IntAct/BioGRID) [PMID 26496610]; TMPO (BioGRID) [PMID 28902428]; TNFAIP1 (IntAct/BioGRID) [PMID 26496610]; TOLLIP (BioGRID) [PMID 33961781]; TOMM6 (BioGRID) [PMID 33961781]; TP53 (BioGRID) [PMID 31315632]; TPD52L3 (BioGRID) [PMID 33961781]; TPM1 (IntAct/BioGRID) [PMID 26496610]; TPM2 (IntAct/BioGRID) [PMID 26496610]; TPM3 (IntAct/BioGRID) [PMID 26496610]; TPM4 (IntAct/BioGRID) [PMID 26496610]; TPRN (IntAct/BioGRID) [PMID 26496610]; TRIB3 (BioGRID) [PMID 18276110]; TRIM37 (BioGRID) [PMID 33194618].
MYO18A interacts with TRIM67 (BioGRID) [PMID 36215168]; TRIOBP (IntAct/BioGRID) [PMID 26496610]; TWF1 (IntAct/BioGRID) [PMID 26496610]; U2SURP (BioGRID) [PMID 35831314]; UPK3B (IntAct/BioGRID) [PMID 26186194, 28514442, 33961781]; UQCRB (IntAct/BioGRID) [PMID 26186194, 28514442, 33961781]; USP11 (BioGRID) [PMID 36490346]; USP14 (BioGRID) [PMID 30425250]; UTP25 (BioGRID) [PMID 26344197]; VCAM1 (IntAct) [PMID 22623428]; VIRMA (BioGRID) [PMID 29507755]; WASF1 (DIP) [PMID 24357318]; WASF2 (DIP) [PMID 24357318]; WASF3 (DIP) [PMID 24357318]; WASHC5 (BioGRID) [PMID 35831314]; WDR1 (IntAct/BioGRID) [PMID 26496610]; WDR5 (BioGRID) [PMID 33022573]; WWOX (BioGRID) [PMID 31315632]; YEATS4 (IntAct/BioGRID) [PMID 26186194, 28514442, 33961781]; YIF1B (IntAct/BioGRID) [PMID 26186194, 28514442]; ZBTB18 (IntAct) [PMID 35800763]; ZC3H10 (BioGRID) [PMID 33961781]; ZDHHC5 (IntAct) [PMID 31402609]; ZNF585A (BioGRID) [PMID 26496610]; ZRANB1 (BioGRID) [PMID 35944360].
MYO18A interacts with ZSCAN29 (BioGRID) [PMID 33961781].